microRNA set: Prion diseases
Species: Homo sapiens
Database: miEAA, miRPathDB KEGG mature

microRNAs (18):
hsa-miR-106a-5p, hsa-miR-146a-5p, hsa-miR-181a-5p, hsa-miR-203a-3p, hsa-miR-214-3p, hsa-miR-30a-5p, hsa-miR-34a-5p, hsa-miR-365a-3p, hsa-miR-448, hsa-miR-451a, hsa-miR-4520-3p, hsa-miR-4539, hsa-miR-4798-3p, hsa-miR-550a-3p, hsa-miR-584-5p, hsa-miR-668-3p, hsa-miR-6853-5p, hsa-miR-9-3p
